# poly(U) RNA binding

Organism: Candida albicans SC5314
Source: Gene Ontology annotations
Aspect: molecular function
Evidence codes: IBA biological aspect of ancestor; IEA electronic annotation

Binding to a sequence of uracil residues in an RNA molecule.

Genes annotated directly (4):
- PRP24: enables, IBA
- CAALFM_C103370WA (polyadenylate-binding protein): enables, IBA
- SMX4 (U4/U6-U5 snRNP complex subunit): contributes to, IEA
- SNP3 (Sm-like protein): contributes to, IEA

Genes annotated directly: enables, IEA (4):
- LSM7
- LSM5
- LSM6 (U4/U6-U5 snRNP complex subunit)
- CAALFM_C602690CA (uncharacterized protein)

Identifier: GO:0008266
Synonyms: poly(U) binding
Parent terms: is a poly-pyrimidine tract binding
